# long WBPhenotype:0000022

Organism: Caenorhabditis elegans
Source: WormEnrichr library RNAi Phenotypes WormBase 2018
Set type: genes associated with a phenotype

Genes (97):
acy-2, ahcy-1, algn-2, ani-2, attf-3, C06G1.1, C27A2.12, cacn-1, calm-1, capg-1, cdc-37, ceh-16, ceh-24, cept-2, cki-1, clec-41, clec-42, clpf-1, cox-6C, crim-1, cul-1, cyb-1, cyb-2.1, cyb-2.2, cyk-1,
daf-12, ect-2, egg-6, egl-18, elac-2, ell-1, glrx-5, gls-1, gon-14, gtbp-1, hda-4, hrpa-1, imp-2, ints-2, jph-1, K08F4.3, K09E4.1, kca-1, kin-19, let-413, let-522, lev-11, lin-23, lin-3, lin-31,
lnp-1, lon-2, lon-3, lon-8, mpk-1, mrpl-2, nas-37, ned-8, npp-21, nsun-1, ostb-1, pas-1, pigt-1, prp-6, prx-6, rbx-1, rfth-1, rheb-1, ribo-1, rpb-12, rpl-22, rps-27A, rpt-6, sams-1, sams-5,
sec-62, sem-5, skr-1, sor-1, spcs-2, spd-1, stt-3, taf-9, tpst-1, unc-115, unc-15, unc-22, unc-59, vps-53, xrn-2, Y37H9A.5, Y54G9A.5, Y54G9A.7, Y67A10A.3, Y82E9BR.10, zip-10, ztf-23
